Gene set: Chiari malformation type 1
Species: Homo sapiens
Database: Enrichr library Rare Diseases AutoRIF Gene Lists
Set type: genes associated with a disease
Resource: https://amp.pharm.mssm.edu/geneshot/

Genes (89):
ACE, ADA, ADM, AIDA, AQP4, ARC, BAD, BMP1, BRAF, C2, C3, C5, C6, C7, CASP3, CAST, CBLIF, CDKN1C, CDKN2A, CDX2, CEACAM5, CFD, CFTR, CHAD, CHD7,
COIL, CPM, CREBBP, CRH, CTH, DHCR7, DKK1, EBP, EP300, F13B, F2, F5, FBN1, FGF23, FGFR2, FGFR3, FH, GAN, GFAP, GPC3, HESX1, HRAS, ICAM1, INHA, ITCH,
KY, LRP4, LRP5, LRP6, MAL, MARCO, MKI67, MMP3, MMUT, MTHFR, MVD, NES, NF1, NFIA, NMU, NSF, NUMB, OSCAR, OTX2, PAFAH1B1, PAX3, PIK3CA, PKD2, POLE, POU1F1,
POU5F1, PROM1, PTN, PTPN11, RB1, SALL1, SRI, STK11, TCF3, TIMP1, TWIST1, UBC, UST, YWHAE
